Organism: Macaca mulatta
Source: Gene Ontology annotations
Aspect: cellular component
Evidence codes: IBA biological aspect of ancestor; IEA electronic annotation

Genes annotated directly: part of, IEA (12):
DNAH10 DNAH12 DNAH3 DNAH5 DNAH7 DNAH8 DNAL4 DNHD1 DYNC1H1 DYNC2H1 DYNLL1 DYNLL2

Genes annotated directly: part of, IBA; IEA (4):
- DNAH9
- DNAH1
- DNAH6
- DNAH2

Further genes annotated to more specific terms (25):
DYNLT1, DYNC2I2, DYNC2LI1, DYNLRB2, DYNLT3, DYNLRB1, DYNLT2, DYNLT5, DYNLT2B, DNAI2, DYNLT4, DRC2, NME8, DYNC2I1, DNAI3, DYNC1LI1, DNAI4, DNAAF19, DYNC1LI2, TPR, DYNC1I1, SELENOI, SNX4, DNAI1, DYNC1I2

GO term: dynein complex
Any of several large complexes that contain two or three dynein heavy chains and several light chains, and have microtubule motor activity.
Identifier: GO:0030286
Parent terms: is a microtubule associated complex; is a catalytic complex
Child terms with annotated genes: axonemal dynein complex (17); cytoplasmic dynein complex (21)
